spinocerebellar ataxia 40
Xenopus tropicalis, Alliance of Genome Resources disease annotations

An autosomal dominant cerebellar ataxia that is characterized by progressive gait abnormalities, dysarthria, tremor and hyporeflexia, has material basis in mutation in the CCDC88C gene.

Identifier: DOID:0050986
Synonyms: SCA40; spinocerebellar ataxia type 40
Parent terms: is a autosomal dominant cerebellar ataxia
Evidence codes: IEA electronic annotation

Associated genes (1):
- ccdc88c (coiled-coil domain containing 88C): implicated via orthology, IEA based on CCDC88C (Hsa)
